microRNA set: regulation of fat cell differentiation (GO:0045598)
Species: Homo sapiens
Database: miEAA, GO Annotations indirect mature

microRNAs (112):
hsa-miR-1224-3p, hsa-miR-1236-3p, hsa-miR-1247-3p, hsa-miR-125b-5p, hsa-miR-1260a, hsa-miR-1260b, hsa-miR-1283, hsa-miR-130a-3p, hsa-miR-143-3p, hsa-miR-148b-3p, hsa-miR-1587, hsa-miR-15b-3p, hsa-miR-17-5p, hsa-miR-1827, hsa-miR-187-3p, hsa-miR-188-5p, hsa-miR-1910-3p, hsa-miR-194-3p, hsa-miR-19a-3p, hsa-miR-203a-3p, hsa-miR-203b-3p, hsa-miR-214-5p, hsa-miR-219a-1-3p, hsa-miR-24-3p, hsa-miR-25-3p,
hsa-miR-26b-5p, hsa-miR-298, hsa-miR-30b-3p, hsa-miR-3190-3p, hsa-miR-32-5p, hsa-miR-335-5p, hsa-miR-342-3p, hsa-miR-34a-5p, hsa-miR-3612, hsa-miR-3620-5p, hsa-miR-363-3p, hsa-miR-367-3p, hsa-miR-3675-3p, hsa-miR-3689d, hsa-miR-377-5p, hsa-miR-3921, hsa-miR-4284, hsa-miR-4318, hsa-miR-4325, hsa-miR-4492, hsa-miR-4498, hsa-miR-4505, hsa-miR-452-5p, hsa-miR-4537, hsa-miR-455-3p,
hsa-miR-4640-5p, hsa-miR-4649-3p, hsa-miR-4653-5p, hsa-miR-4656, hsa-miR-4675, hsa-miR-4684-5p, hsa-miR-4726-5p, hsa-miR-4741, hsa-miR-4755-3p, hsa-miR-4780, hsa-miR-4786-3p, hsa-miR-485-5p, hsa-miR-495-5p, hsa-miR-5001-5p, hsa-miR-5008-5p, hsa-miR-500a-3p, hsa-miR-508-5p, hsa-miR-548at-5p, hsa-miR-548c-3p, hsa-miR-5787, hsa-miR-579-3p, hsa-miR-603, hsa-miR-6077, hsa-miR-6079, hsa-miR-6086,
hsa-miR-6089, hsa-miR-623, hsa-miR-6499-3p, hsa-miR-650, hsa-miR-6508-3p, hsa-miR-6511a-5p, hsa-miR-6514-3p, hsa-miR-6516-5p, hsa-miR-664b-3p, hsa-miR-665, hsa-miR-671-5p, hsa-miR-6716-5p, hsa-miR-6771-3p, hsa-miR-6777-5p, hsa-miR-6780b-3p, hsa-miR-6811-3p, hsa-miR-6828-5p, hsa-miR-6829-5p, hsa-miR-6833-5p, hsa-miR-6847-3p, hsa-miR-6851-5p, hsa-miR-6866-3p, hsa-miR-6884-5p, hsa-miR-6889-5p, hsa-miR-7-5p,
hsa-miR-7114-5p, hsa-miR-7158-3p, hsa-miR-7162-3p, hsa-miR-762, hsa-miR-766-5p, hsa-miR-767-5p, hsa-miR-7703, hsa-miR-7847-3p, hsa-miR-8485, hsa-miR-92a-3p, hsa-miR-92b-3p, hsa-miR-93-5p
